Interstitial cell:Bladder
Homo sapiens, Enrichr library CellMarker Augmented 2021

Set type: marker genes of a cell type
Resource: http://biocc.hrbmu.edu.cn/CellMarker/

Genes (100):
- AADAT (aminoadipate aminotransferase)
- ADGRL2 (adhesion G protein-coupled receptor L2)
- AKAP12 (A-kinase anchoring protein 12)
- ANK2 (ankyrin 2)
- ANTXR1 (ANTXR cell adhesion molecule 1)
- CACNA2D1 (calcium voltage-gated channel auxiliary subunit alpha2delta 1)
- CALD1 (caldesmon 1)
- CAP2 (cyclase associated actin cytoskeleton regulatory protein 2)
- CDH2 (cadherin 2)
- CHN1 (chimerin 1)
- CNN3 (calponin 3)
- COL11A1 (collagen type XI alpha 1 chain)
- COL4A1 (collagen type IV alpha 1 chain)
- COL4A2 (collagen type IV alpha 2 chain)
- CRMP1 (collapsin response mediator protein 1)
- DCLK2 (doublecortin like kinase 2)
- DDAH1 (dimethylarginine dimethylaminohydrolase 1)
- DKK3 (dickkopf Wnt signaling pathway inhibitor 3)
- DPYSL3 (dihydropyrimidinase like 3)
- DZIP1 (DAZ interacting zinc finger protein 1)
- EDIL3 (EGF like and discoidin domains 3)
- EFNB3 (ephrin B3)
- ENAH (ENAH actin regulator)
- ETV1 (ETS variant transcription factor 1)
- FAM171B (family with sequence similarity 171 member B)
- FAT4 (FAT atypical cadherin 4)
- FBXL7 (F-box and leucine rich repeat protein 7)
- FERMT2 (FERM domain containing kindlin 2)
- FGF2 (fibroblast growth factor 2)
- FHOD3 (formin homology 2 domain containing 3)
- FIGN (fidgetin, microtubule severing factor)
- FKBP10 (FKBP prolyl isomerase 10)
- FMN2 (formin 2)
- FNDC4 (fibronectin type III domain containing 4)
- FSTL1 (follistatin like 1)
- GAP43 (growth associated protein 43)
- GJA1 (gap junction protein alpha 1)
- GLI2 (GLI family zinc finger 2)
- GLRB (glycine receptor beta)
- GPC6 (glypican 6)
- GPR176 (G protein-coupled receptor 176)
- INA (internexin neuronal intermediate filament protein alpha)
- KCNT2 (potassium sodium-activated channel subfamily T member 2)
- KHDRBS3 (KH RNA binding domain containing, signal transduction associated 3)
- KIAA1549L (KIAA1549 like)
- LARP6 (La ribonucleoprotein 6, translational regulator)
- LRCH2 (leucine rich repeats and calponin homology domain containing 2)
- LYPD1 (LY6/PLAUR domain containing 1)
- MAGED4 (MAGE family member D4)
- MAGED4B (MAGE family member D4B)
- MAP1B (microtubule associated protein 1B)
- MMP16 (matrix metallopeptidase 16)
- MPDZ (multiple PDZ domain crumbs cell polarity complex component)
- MYH10 (myosin heavy chain 10)
- NACAD (NAC alpha domain containing)
- NAV2 (neuron navigator 2)
- NECTIN3 (nectin cell adhesion molecule 3)
- NES (nestin)
- NLGN1 (neuroligin 1)
- NR2F1 (nuclear receptor subfamily 2 group F member 1)
- NUAK1 (NUAK family kinase 1)
- P3H3 (prolyl 3-hydroxylase 3)
- PCDH10 (protocadherin 10)
- PCDH18 (protocadherin 18)
- PEG10 (paternally expressed 10)
- PFN2 (profilin 2)
- PRKD1 (protein kinase D1)
- PTN (pleiotrophin)
- PTPRD (protein tyrosine phosphatase receptor type D)
- PTPRG (protein tyrosine phosphatase receptor type G)
- PURG (purine rich element binding protein G)
- RBFOX2 (RNA binding fox-1 homolog 2)
- RGS4 (regulator of G protein signaling 4)
- ROBO1 (roundabout guidance receptor 1)
- SALL1 (spalt like transcription factor 1)
- SCHIP1 (schwannomin interacting protein 1)
- SFRP1 (secreted frizzled related protein 1)
- SGCB (sarcoglycan beta)
- SGCE (sarcoglycan epsilon)
- SLC16A2 (solute carrier family 16 member 2)
- SLC6A15 (solute carrier family 6 member 15)
- SLIT2 (slit guidance ligand 2)
- SMARCA1 (SNF2 related chromatin remodeling ATPase 1)
- SMO (smoothened, frizzled class receptor)
- SPOCK1 (SPARC (osteonectin), cwcv and kazal like domains proteoglycan 1)
- SYDE1 (synapse defective Rho GTPase activating protein 1)
- TCEAL7 (transcription elongation factor A like 7)
- TENM3 (teneurin transmembrane protein 3)
- TMEFF1 (transmembrane protein with EGF like and two follistatin like domains 1)
- TMEM200C (transmembrane protein 200C)
- TMEM47 (transmembrane protein 47)
- TRAM1L1 (translocation associated membrane protein 1 like 1)
- TRO (trophinin)
- TRPC1 (transient receptor potential cation channel subfamily C member 1)
- TRPC4 (transient receptor potential cation channel subfamily C member 4)
- TUB (TUB bipartite transcription factor)
- TUBB2B (tubulin beta 2B class IIb)
- UCHL1 (ubiquitin C-terminal hydrolase L1)
- WASF3 (WASP family member 3)
- ZFHX4 (zinc finger homeobox 4)
